Organism: Rattus norvegicus
Source: Alliance of Genome Resources disease annotations
Evidence codes: IEA electronic annotation

Associated genes (1):
- Bcl10 (BCL10, immune signaling adaptor): implicated via orthology, IEA based on BCL10 (Hsa)

Disease: immunodeficiency 37
A combined T cell and B cell immunodeficiency characterized by hypogammaglobulinemia with profoundly reduced memory B cells and memory T cells and increased numbers of circulating naive lymphocytes that has material basis in homozygous or compound heterozygous mutation in the BCL10 gene on chromosome 1p22.3.
Identifier: DOID:0111939
Synonyms: IMD37
Parent terms: is a autosomal recessive disease; is a combined T cell and B cell immunodeficiency
